Organism: Homo sapiens
Source: Harmonizome dataset DisGeNET Gene-Disease Associations
Set type: disease
Association: gene-disease associations curated from genetic association studies
Measurement: genetic association by data aggregation from genome-wide association and other genetic association studies

Genes (14):
- ALK (ALK receptor tyrosine kinase)
- TGFBR3 (transforming growth factor beta receptor 3)
- NKX2-2 (NK2 homeobox 2)
- PLAG1 (PLAG1 zinc finger)
- ANXA2 (annexin A2)
- SMARCB1 (SWI/SNF related BAF chromatin remodeling complex subunit B1)
- EWSR1 (EWS RNA binding protein 1)
- S100B (S100 calcium binding protein B)
- APC (APC regulator of Wnt signaling pathway)
- ZNF444 (zinc finger protein 444)
- NR4A3 (nuclear receptor subfamily 4 group A member 3)
- S100A1 (S100 calcium binding protein A1)
- SMUG1 (single-strand-selective monofunctional uracil-DNA glycosylase 1)
- SOX10 (SRY-box transcription factor 10)

Set: Malignant Myoepithelioma
Link: https://www.disgenet.org/browser/0/1/0/C0334699
